Gene set: MP:0002805 abnormal conditioned taste aversion behavior
Species: Mus musculus
Database: Enrichr library MGI Mammalian Phenotype 2017
Set type: genes associated with a phenotype

Genes (16):
Gabbr1 CCL13 Ccr5 Tbr1 Ccl3 Arc Cacna1b Lepr Slc17a6 Ccr2 C1ql3 Th Ppp1r9b Pak3 Slc6a1 Grin1
